# developmental and epileptic encephalopathy 78

Organism: Rattus norvegicus
Source: Alliance of Genome Resources disease annotations
Evidence codes: IEA electronic annotation

A developmental and epileptic encephalopathy characterized by onset in the first days or weeks of life of refractory seizures followed by severely impaired intellectual development that has material basis in heterozygous mutation in the GABRA2 gene on chromosome 4p12.

Associated genes (1):
- Gabra2 (gamma-aminobutyric acid type A receptor subunit alpha 2): implicated via orthology, IEA based on GABRA2 (Hsa)

Identifier: DOID:0112214
Synonyms: DEE78; early infantile epileptic encephalopathy 78; EIEE78
Parent terms: is a early infantile epileptic encephalopathy; is a autosomal dominant disease; is a developmental and epileptic encephalopathy
